endonuclease activity
Homo sapiens, Gene Ontology annotations

Catalysis of the cleavage of ester linkages within nucleic acids by creating internal breaks.

Identifier: GO:0004519
Parent terms: is a nuclease activity
Child terms with annotated genes: DNA endonuclease activity (63); RNA endonuclease activity (89)
Aspect: molecular function
Evidence codes: IBA biological aspect of ancestor; IDA direct assay; IEA electronic annotation; IMP mutant phenotype; ISS sequence or structural similarity; NAS non-traceable author statement; TAS traceable author statement

Genes annotated directly (19):
- ANG (angiogenin): enables, TAS PMID:10103013
- ANKLE1 (ankyrin repeat and LEM domain containing 1): enables, IDA PMID:22399800; IEA
- APEX1 (apurinic/apyrimidinic endodeoxyribonuclease 1): enables, IDA PMID:11478795; IEA
- DCLRE1C (DNA cross-link repair 1C): enables, TAS
- DIS3 (DIS3 exosome endoribonuclease and 3'-5' exoribonuclease): enables, IMP PMID:20531386; IBA; IEA
- ERCC5 (ERCC excision repair 5, endonuclease): enables, IDA PMID:32522879; IDA PMID:32821917; IEA
- ERN2 (endoplasmic reticulum to nucleus signaling 2): enables, IDA PMID:11175748
- EXOG (exo/endonuclease G): enables, NAS PMID:10231028; IDA PMID:18187503
- FEN1 (flap structure-specific endonuclease 1): enables, TAS PMID:8131753
- MUS81 (MUS81 structure-specific endonuclease subunit): enables, IDA PMID:19595721
- N4BP2 (NEDD4 binding protein 2): enables, IDA PMID:12730195; IBA
- NTHL1 (nth like DNA glycosylase 1): enables, TAS PMID:9831664
- OGG1 (8-oxoguanine DNA glycosylase): enables, TAS PMID:9223305
- PMS2 (PMS1 homolog 2, mismatch repair system component): enables, TAS
- PNKP (polynucleotide kinase 3'-phosphatase): enables, NAS PMID:10446192
- RAG1 (recombination activating 1): enables, IEA; ISS
- REXO4 (RNA exonuclease 4): enables, IDA PMID:21602889
- SETMAR (SET and mariner transposase domain methyltransferase): enables, IDA PMID:20620605; IDA PMID:21491884; IMP PMID:22231448
- SND1 (staphylococcal nuclease and tudor domain containing 1): enables, IDA PMID:18453631

Genes annotated directly: enables, IEA (8):
A0AAQ5BHU3 APEX2 DNASE1L3 ENDOV ERN1 LAS1L MRE11 ZRANB3

Complexes and other annotated entities (3):
- Integrator core complex: enables, NAS PMID:32697989
- Integrator-PP2A complex: enables, NAS PMID:32697989
- MutLalpha endonuclease complex: enables, IDA PMID:16873062

Further genes annotated to more specific terms (120):
AGO2, AGO3, AGO4, ALKBH1, ANKZF1, APLF, ASTE1, BIVM, CPSF3, DBR1, DFFB, DICER1, DNA2, DNASE1, DNASE1L1, DNASE1L2, DNASE2, DNASE2B, DROSHA, ELAC1, ELAC2, EME1, EME2, ENDOG, ENDOU,
ERCC1, ERCC4, ERVK-10, ERVK-11, ERVK-18, ERVK-19, ERVK-25, ERVK-6, ERVK-7, ERVK-8, ERVK-9, EXO1, FAN1, FASTKD5, GEN1, HERVK_113, HMGA1, HMGA2, Homo sapiens (human) HSALNT0375532, Homo sapiens (human) HSALNT0375533, Homo sapiens (human) ncRNA, Homo sapiens (human) ribonuclease P RNA component H1, INTS11, KHNYN, LACTB2,
MBD4, MBLAC1, MGME1, MLH1, NEIL1, NEIL2, NEIL3, NME1, NOB1, NUDT12, NUDT16, NYNRIN, O00370, PIWIL1, PIWIL2, PIWIL3, PIWIL4, PLD6, PMS1, POLB, POP1, POP4, POP5, POP7, PPP1R8,
PRORP, RAD50, RAD51C, RBBP8, RCL1, RIDA, RMRP, RNASE1, RNASE2, RNASE4, RNASE8, RNASEH1, RNASEH2A, RNASEK, RNASEL, RNASET2, RPP14, RPP21, RPP25, RPP30, RPP38, RPP40, RPPH1, RPS3, SLFN13,
SLFN14, SLX1A, SMG6, SPO11, STK31, SWT1, TATDN1, TATDN3, TSEN2, TSEN34, TSNAX, XRCC1, XRCC3, XRCC5, XRCC6, YBEY, ZC3H12A, ZC3H12B, ZC3H12C, ZC3H12D
